Organism: Homo sapiens
Source: ChEA3, ENCODE ChIP-seq library
Content: genes bound by the factor in one ENCODE ChIP-seq experiment

Putative targets (1409):
HINT3, MLH3, NDUFAF1, NOL8, H2BC8, CYBA, YJU2, EFCAB7, RPL36AL, LY9, EXOSC8, POLR3B, ERAP1, SSR1, SLC9A8, RANGRF, BLOC1S1, TMEM18, PPME1, THRAP3, DNAJC24, MRPL15, H2AC7, PAFAH2, KANSL2,
TMEM126A, PSMC5, ATP5F1E, ZNF875, BAG2, PSMB8, RPL14, ATN1, SNAPC3, ZNF254, PTPN4, LSM7, SNAPIN, IST1, GPBP1L1, HNRNPA0, ZNF23, DNAJC9, SARNP, H1-10-AS1, INTS12, MTIF2, INTS13, COPS7B, ZC3HC1,
MBD1, TFG, CREM, CDKL3, DLAT, INTS10, ARHGAP9, SAT1, CRLF2, ZNF576, SCAMP3, ATP2C1, USP39, SELENOT, SNX17, PPP1R12A, RPS13, HSPA5, PTDSS1, ANAPC1, RPS19, TUFM, SNRPD2, SLC25A6, CCT4,
BBS1, KDM3B, MIR1908, SUPT5H, JPX, CTTN, SEC61G, FERMT3, CD320, TFB2M, IRAG2, SKAP2, PDAP1, IL2RG, EIF4E2, ZFYVE26, NFX1, GADD45GIP1, TBC1D15, HUS1, ICE2, ZNF425, NFKBIZ, SCIMP, CTR9,
ARF4, DUS1L, TRAF4, COPS4, MRPL1, SECISBP2, GPR15, SPSB2, BANK1, UCHL5, NUP214, UQCRH, RANBP2, BAG4, DDX20, TTC14, UIMC1, MIR1292, H2AC11, NOP58, PAFAH1B2, DCK, LRRC40, DNAJC27-AS1, TTC17,
H2BC18, KSR1, DANCR, GLB1L, ZNF408, IFRD2, DDX41, MRPS7, UBA1, TNFRSF17, CHAC2, NME1, VPS29, RPS2, DRG2, RNF167, TSN, MIR3662, MAP1LC3B2, SNHG4, NCF4, HARS1, TRIP4, CFAP36, PABPC1L,
TAB1, DNAJC27, MYCBP2, PDCD2L, RINT1, RWDD1, SLC38A1, NAA50, PGBD2, AP1AR, SACM1L, IK, H2AC20, H2BC4, HNRNPU, ZNF335, MIR1539, RDH11, MTERF4, ZNF35, PSMA6, H2AC25, WDR5B, PRMT3, ECD,
TANK, CHP1, CDK5RAP1, VPS13B, SNHG1, RPL24, CYRIB, NDUFB2, PBXIP1, DDHD1, TGOLN2, NUBP1, MRPL39, ABCC12, PMCH, BRF2, B9D2, PABIR1, CLEC2D, TGDS, RAB18, AGBL2, STAG1, GLIPR1L2, ZNF791,
ZNHIT3, PHF23, REC8, RPS9, SNRNP27, ZCCHC8, RPLP1, RPL9, CCR5, UTP3, ZMYND12, ANKRD13C, BFAR, APBB3, PUM3, TRAPPC2B, BYSL, SPRED2, EXOSC6, AKT1S1, SFPQ, EIF3M, DNAJC8, MTRF1L, AP3B1,
MRPL30, MKNK1, LYPLA2, CCL5, NCAPH2, ESYT2, DNAJC11, MX2, LOH12CR2, RGL2, SETD6, CYB5D1, ABHD17B, AP2B1, POLE4, GARS1, CALM2, POLE3, CLECL1, EEF1AKMT1, RARS1, RAF1, TMEM179B, ADHFE1, SPAG7,
DNAJC4, SEC31A, TMEM128, TAF6, VTI1A, MRPL34, MTF2, OIP5-AS1, METAP1, EMC1, RPS26, SNX5, MTO1, PNPLA4, REXO4, ZSCAN30, MIR564, SNORD45B, RARS2, JAK3, SPAG8, SFI1, DDX1, HEXA, BCS1L,
RPL26, TRIM4, ITGAV, PDSS2, PAXBP1, AMDHD2, NGLY1, TBL3, CLNS1A, COPE, CCT7, CSNK1G3, BORCS5, S100A13, CCNT1, MLF2, DEF6, ZNF653, RPS27, AAMP, ADPGK, RMDN3, ANKRD13C-DT, SAR1B, CLASRP,
CYB5D2, U2AF2, TOP3B, NASP, NUF2, SNORD1B, C2CD5, NT5C, WDR11, MAK16, API5, PNRC2, CENPU, RSPH3, SLC38A2, TNFAIP8, NDUFA2, PCID2, TIGD1, COG8, CNOT4, GPR183, SLC1A4, MIS18A, HDAC2,
CC2D1B, PTRHD1, HBS1L, ECI1, AMZ2, TUBA1A, TAF2, ERCC6L2-AS1, FANCD2, POMP, USP45, CCAR2, RPL31, PIGG, SLC2A5, UBOX5, DRAP1, DCUN1D5, MOB4, MRPS16, RGS14, ASNSD1, SLC39A9, HSPE1-MOB4, COQ3,
CFAP53, AFG2B, ASH2L, MFN1, FBXW9, DDX55, MAML2, PFDN5, ZNF552, ECHDC1, TMSB10, PALB2, PSMB4, SLC30A6, TCTN3, CWC25, DGUOK, ANAPC2, MIR4513, UBAP1, NECAP1, MAN2C1, MRPS24, REL, RPL29,
GUF1, SSU72, CDC6, PCM1, DAD1, NFKBIA, TSNAX, ASB1, RPL27, COMMD2, GTF2A1, NAXE, TRA2A, ANKRD40, INO80D, ZSCAN31, PROSER1, MRTO4, EXOSC9, TYW3, PAN3-AS1, FBXL18, RNU4ATAC, RAB33B, TMEM41A,
SEPTIN11, B3GAT3, CSNK1G1, ALKBH2, P2RY11, POLR1H, SRRM1, TIMMDC1, TMEM223, LYSMD1, CNIH1, MRM3, GTPBP10, INKA1, TP53, HNRNPA1L2, MRPL51, PDCD6IP, RAD52, GSTO2, MRPS14, ITSN2, MTR, GEMIN7, SLC39A8,
SSNA1, ANGPTL6, BRCA1, DNAJC30, GFER, GBA1, MED22, RPS3A, SPCS2, GALK2, STK16, UGDH, KRABD5, GANAB, RPL38, NSL1, DCAF16, MOB3A, SCARNA2, NSUN3, LDHA, NUP43, CDK13, XRN1, TMEM42,
UBQLN1, THAP9, MBTD1, CAND1, PCNP, MIRLET7I, RNASE6, PLK4, LYRM2, CYCS, COX8A, KNTC1, TAF13, BTG1, MIR632, ADSS2, SNORD74, POLA2, RNU12, WDR43, RNGTT, EPM2A, ADAM17, SLC35F5, ZFPL1,
FAF1, CEP120, PSMD5, UFSP2, DNMT1, GTF3C3, ZNF554, CD79A, NDST2, ERLIN2, CDK11B, PAN2, ARFGAP3, SRFBP1, ZNF490, HSP90AB1, SNRPE, STAT1, SNX3, GSTA4, EIF1AD, INO80B, ESF1, BPNT1, RSF1,
ERI2, NDUFAB1, ZBTB25, CLEC17A, SMARCAD1, STXBP3, MARS1, MIR4651, SKP1, ZBTB6, ICAM2, ACBD6, VTRNA1-1, CCDC121, TRAPPC12, XPO1, RFC2, ACOX3, MS4A1, SNORD60, AGGF1, SRRM2, GLOD4, TIMM44, RPSA,
CDIPT, LPXN, TMEM79, STAM2, PEX6, AASDH, DPY19L4, POLR2H, SYCE2, LZTFL1, ZNF26, B3GALT4, SFT2D3, MARCHF7, ZNF398, DYNLT2, IGHMBP2, SRSF11, SUMF2, PARP2, EMC4, ACCS, VPS33A, NIBAN3, CD274,
MED18, MEF2A, ZDHHC6, CDC37L1, GPS2, IPO13, TSFM, GHITM, CCDC47, TRIAP1, SYVN1, ATF7, RHBDD1, ZNF394, NDUFA5, PPP2R3C, BSCL2, ERH, OGA, COX16, TMEM198B, PLPP5, GUSBP11, PANK2, RILPL2,
RPL10A, WDR36, WDR83OS, XPO5, FASTKD5, RIN1, ACP2, CYB5R4, ING4, RABGEF1, SRGN, MC1R, YIPF2, CYB561D1, NEK10, PRMT5, SLC35E3, MAGOH, POM121C, METAP2, B4GALT7, TSPAN4, SELPLG, POP4, TICAM1,
HNRNPAB, UBA52, SF3B5, AFTPH, RPL7L1, ERCC5, IGFLR1, VTI1B, NAGK, RFC3, PRORSD1P, RMRP, ZNF426, FAM149B1, TYMP, SNX19, POLD4, WIZ, ITGAL, RHBDD3, TMEM60, ZFC3H1, MAD2L1, RBM43, SART1,
XRCC5, KLF6, NFKB1, TAF7, RPL13A, SF3B1, CEP63, TIPARP, ZNF763, LIN7C, KCTD20, U2SURP, RPL34, ACTR3, RPL13AP5, H2BC11, DNAJC10, GGN, RBM39, FRG1, CASP6, NR3C1, RPL3, SGSM3, GGA1,
HIGD2A, HNRNPH1, NFKB2, OCIAD1, GLG1, ZMYM5, ANAPC16, RPPH1, CCDC138, COX17, LIPH, TATDN3, CDK11A, IDI1, TRNAU1AP, ITGB7, CHUK, SMC1A, NOLC1, EIF3G, NPM1, PLK1, MRPL44, RGS1, MDM4,
IL10RB, EWSR1, APTX, UNC45A, ACTR6, JPT1, PAICS, MIF, PIGV, RBM6, YTHDC1, MIR3191, CASC3, EIF2B4, PDE4A, NR2C1, IL2RB, PPP1R35, EMP1, RHOT2, ZNF142, TRIM5, LAX1, MEF2B, DCAF10,
MFAP1, ABCC10, BIRC6, NFE2L2, ZBTB40, ZNF3, RPL35A, TRMT5, BATF, SMARCD2, POP5, BIRC2, SEPTIN7, EMC3, MITD1, ATP10D, RUSC1, THOC1, CFP, CEP170, CHD2, CCT8, ZNF207, FSCN1, RBM34,
LINC00265, PIGB, TOMM6, EIF2B1, XPC, ADSL, VAMP4, HDHD2, PXT1, BANF1, SIRT1, TXLNA, TTC39C, GTF2A2, ARFIP1, NAA38, IRF3, RPUSD2, DNTTIP2, GALE, LSM11, HEMK1, HMGN2, FCMR, H2AZ1,
CENPO, SSBP1, SUPT16H, SLC38A6, MRPS31, PRAF2, TIPIN, DHRS11, H4C3, UBL7, CLN5, PDCD6, SLC71A1, ABT1, SH3GLB1, DIO3OS, RBSN, GSTCD, COX7C, TMED1, FASTKD4, TTC33, ZBTB3, CHMP2A, VPS39,
NEU3, TPK1, PIK3R2, ARL1, PAQR6, UNC50, SLC25A46, KLHL12, KCTD5, GFM1, CTDSPL2, SRRT, CS, MIR4757, USP15, COPS5, RPL7, NEURL2, SPHK2, IER3, NOA1, DSE, TOMM70, DIMT1, SNORD12C,
ZC3H10, TMEM39A, NUDT9, TEX10, GEM, MAPK1IP1L, RPL18, DCDC1, ZSCAN16, NOP56, EIF2B3, RSL24D1, RAD9B, ZNF784, ADAT1, STOML2, USPL1, PSMD3, PMF1-BGLAP, HLA-DQA1, AMACR, RPL7A, ELF1, SRSF10, GAS5,
ERP27, DSTYK, RRM1, MIR3188, ETF1, SEMA7A, DUS2, DHRS13, VRK2, ZNF271P, LSM3, PWWP2A, CNPY4, MTG2, AXDND1, BMS1P4, PMVK, EVL, OGG1, TARS1, URGCP, RPF2, PNISR, SS18, CNST,
RPS6KB2, MRPL55, DPH7, LCMT2, RGS5, PNN, TAF5, DDX46, TSNAX-DISC1, PAM16, ZSCAN22, ZBTB11, LINC00200, GABPA, NIF3L1, MRPL38, SLC35A5, RPS5, POLH, SRP19, SLC6A6, ZNHIT2, TBC1D19, DBI, SREBF2,
BLNK, ZBED8L, TPRA1, ELL3, CCDC7, RPL13, RPS10, HELQ, AZIN1, NCOA3, PAF1, GLYCTK, COA5, NUDT5, FDX2, RPS7, MFN2, CHD8, POLR2L, GMPPB, RAB5B, BTG2, POLR2C, NDUFA13, AAAS,
DVL2, IL18BP, SLC35A3, TDG, ARHGAP30, UBAC2-AS1, PPAT, WDR55, THAP2, HAX1, RPS15, BRIX1, EPN1, ZNF655, KXD1, TSTD1, RC3H2, TRIM52, TRMT112, RPL37A, RBBP5, SNHG7, CLEC7A, INPP5K, HIC1,
MNMIP1, NRM, PPOX, CYB5B, IPPK, OPA1, CYB561A3, AQR, EIF3E, HERC1, BDNF-AS, FBXO22, BMF, ABCD2, LAMTOR3, MRPS35, JPT2, OXSM, MNAT1, RPS24, ZC3H15, PDCD1LG2, RPL17, SEPSECS, PDF,
RSBN1, NECAP2, TUBGCP6, ATAD2B, RNU11, SETD1A, RPS12, AGA, POLR3E, MRM1, TOMM5, USP48, RPL21P28, H3C4, BOD1L1, MRPL53, CDC123, STAP1, PYGO2, ASTL, FDPS, STX16, MPEG1, DLST, DAPP1,
DUSP12, SUPT4H1, PPP1R8, PRMT9, NOL11, PRKCSH, ITGB1BP2, CDCA5, RACK1, NOC3L, MDN1, CENPP, CCDC24, ITGB3BP, CUL4A, LMNB1, RSRC2, POMT1, DCP1A, CCDC77, WSB1, SH2D2A, ZNF646, ZBED5, OIP5,
ZNF800, ESCO1, AFF3, RBM14-RBM4, CEBPZ, MRPL24, CUTC, CNP, THAP1, TOMM20, SLC25A51, SPPL2B, RPS23, CALM1, LYN, NOL9, AMD1, XRRA1, C20orf204, DDX19A, PRKRIP1, NOP2, FAM133B, TMEM222, NUP54,
SMG5, TRMT44, VAMP1, MASTL, NEK4, TDRD3, GABPB1, SF3A2, PRKAB2, SIDT1, CRCP, TSPYL1, ZNF184, ULK4, PSMD9, WASHC4, SACK1D, GGA2, MRPL17, SLC25A4, RARA, SNHG5, IL23R, KLHL6, BRK1,
ICAM4, RCCD1, NT5E, ECH1, SPATA4, GRPEL2, DPH5, VPS72, APRT, NR1H2, INO80B-WBP1, ZNF547, ZCCHC4, SF3B3, ULK3, GORAB, DHDDS, NCSTN, NUSAP1, UQCRQ, TRIM41, DDX50, ORC3, COQ10B, CENPQ,
SYNRG, GATC, SNORD25, BBS10, ZNF724, DOK3, ILF2, RPRD1A, PSMA3, KDM3A, SPNS1, VCPKMT, EIF3A, NOL7, TOR1AIP1, CLTC, CXXC4, TNFRSF13C, PEX3, CCNC, RBM28, COX7A2L, GPATCH3, KLC2, TIMM10,
DNM2, ARMC1, KAT7, ARRDC3, ANP32E, MYO9A, NUFIP2, RBM14, GLCCI1, MIR3190, ZZZ3, COPS7A, TM2D3, NUP153, INPP5E, RNF216, ATP5F1B, H3C3, TMEM167B, EED, H2AC6, THADA, SYNGR2, PPIB, HPS5,
G6PC3, KRR1, SF3A3, UBLCP1, HPD, TRAPPC6B, AKR1B15, BLOC1S6, COASY, DHX15, ARL5A, MAP3K7, PA2G4, TYSND1, IDH3B, CAB39, BLCAP, NCBP2, ZNF432, KDM5A, APOM, HSD3B7, GHRL, DNAJC14, ELK1,
UBE2D4, RFX5, POGLUT1, ARHGDIB, MRPL20, SLC60A2, DCTN5, CACYBP, TLE4, CGREF1, RABIF, NUDT17, TSG101, UMPS, ALG2, KPNA5, TTC32, ZC3HAV1, MMUT, SP100, SNORD49B, RBMX, MAU2, HARS2, ABCF3,
ZNF548, LIPT1, GCDH, RPL5, ORC2, NUP62, RMND1, EBI3, NDUFA6, N4BP2L2, PIP4K2B, GFM2, NEDD9, PGM2, HILPDA, FNTB, KLHL11, THSD1P1, EVI2A, PNKP, MIR663A, ZMAT3, SUPT7L, NCKAP1L, NUP205,
FANCG, ADAT2, CD68, TIFA, CYTIP, UFL1, FMNL3, TESPA1, ZNF143, SUGT1, SNHG15, RAD17, HNRNPUL1, PAK2, TMF1, ASB6, METTL1, LRR1, ZNF770, NRDC, FBXO34, HSPE1, EPRS1, ATG5, STX16-NPEPL1,
BNIP1, RIOK2, ZMAT2, GPR132, LXN, TRMT61B, SURF6, LSP1, JMJD8, ARIH2, PTPN22, PNO1, GTF2H1, DENR, ALG10B, RANBP6, NME1-NME2, MRPL3, TICAM2, TMEM277P, LARP4, CAGE1, HSPA4, HSPB1, SEC23B,
CCT5, PEX19, BCCIP, TUBB4B, GCNT1, LILRB1, FBXO4, GOT2, H1-10, MIR4453, NSMCE3, NSA2, TPRKB, YARS2, DMTF1, TIGD4, EIF5A, CISD3, IGF2BP3, POR, EARS2, PARK7, CXCR3, ZSWIM1, SMARCC1,
MIR4434, EMC9, NUCLEOLIN, LRRC59, STX18-AS1, POLR2B, BSDC1, PAIP2, RPS10-NUDT3, RABGGTA, TMEM209, ATR, VPS28, MIR3655, RPL37, RUNX3, DERL3, DDX18, DDX21, ZNF8, NGRN, FUS, PIM2, ACO2, CDK12,
TEFM, ORAI3, SLC9B1, PCF11, ATP6V1D, SLAMF7, DYNC2I2, GSTT1, EIPR1, THUMPD1, ZNF668, TOB2, USP21, ISG20, UBE2D2, RBM25, P2RY8, RRAGA, SIRT7, PLEKHM3, NUP107, STX18, MRPS18C, SLC25A11, GPATCH4,
PMS1, TACO1, PDE12, NLE1, ZNF276, TMEM69, UGGT1, MIR4522, TTC1, ZNF671, RPL21, SLC35B1, COPS2, RIF1, SDHAP3, HERPUD1, ADPRS, PMF1, PNMA1, ATP5MG, SEC22B, CAD, ANKFY1, TRIB1, MAPKBP1,
PGAM5, JMJD4, DPP3, GGCT, YWHAZ, KDM5C, CTNNB1, RABGGTB, RAB3GAP1, PLD6, RAB21, KANSL3, SUGP1, ATP6V1C1, NSUN6, INTS5, SLC35A4, FCRLA, CDC42SE2, TADA1, CBLL1, TRPV3, ATF7IP, RPL19, BAZ1B,
FRA10AC1, TMEM170A, TMEM208, SLC33A1, ZNF410, TRMT11, MATR3, ZNF397, SETDB1, ATG16L1, CLCC1, POLR1F, GTF2H3, MED23, DTWD1, MRPL21, TMC8, ATXN2L, PTS, OGT, MGAT1, CTSC, ATF6, GPX1, PWP2,
EXD3, TNFSF9, THUMPD3, TBC1D17, BUD13, ARL8B, AKR1A1, RAD1, MRPS23

Experiment (factor, cell type, genome): NFATC1 GM12878 HG19
